# autosomal recessive congenital ichthyosis 3

Organism: Danio rerio
Source: Alliance of Genome Resources disease annotations
Evidence codes: IEA electronic annotation

An autosomal recessive congenital ichthyosis characterized by mild ichthyosis, fine scales on the scalp, face, trunk and limbs, dark brown adherent scales on the neck, elbow and knees, and hypohydrosis that has material basis in homozygous or compound heterozygous mutation in the ALOXE3 gene on chromosome 17p13.

Associated genes (2):
- si:dkey-17e16.9 (si:dkey-17e16.9): implicated via orthology, IEA based on ALOXE3 (Hsa)
- zgc:152891 (zgc:152891): implicated via orthology, IEA based on ALOXE3 (Hsa)

Identifier: DOID:0060711
Synonyms: ALOXE3-RELATED CONDITION; ARCI3; COLLODION BABY, SELF-HEALING; lamellar ichthyosis 5; lamellar ichthyosis type 5; LI5
Parent terms: is a autosomal recessive congenital ichthyosis
